MITF
Homo sapiens, Harmonizome dataset JASPAR Predicted Human Transcription Factor Targets 2025

microphthalmia-associated transcription factor. This gene encodes a transcription factor that contains both basic helix-loop-helix and leucine zipper structural features. It regulates the differentiation and development of melanocytes retinal pigment epithelium and is also responsible for pigment cell-specific transcription of the melanogenesis enzyme genes. Heterozygous mutations in the this gene cause auditory-pigmentary syndromes, such as Waardenburg syndrome type 2 and Tietz syndrome. Alternatively spliced transcript variants encoding different isoforms have been identified. [provided by RefSeq, Jul 2008] (NCBI Entrez Gene Database, 4286)

Link: https://ncbi.nlm.nih.gov/gene/4286
Set type: transcription factor
Association: target gene-transcription factor associations predicted using known transcription factor binding site motifs
Measurement: association by computational motif search

Genes (1625):
TESMIN, GET4, GTPBP6, H4C15, ZNF679, PRR20E, SGK3, CLCN7, ENTHD1, ZNF212, NOSTRIN, FAM25G, H2AC11, MX1, TRIM6-TRIM34, VPS72, LAMP1, ECHS1, XKR9, SLC25A31, PPY, CCL18, PRSS38, OR11A1, PROC,
MYOCOS, NAPSA, BCL2L13, RNF138, VN1R5, GPHRA, CDK5RAP3, SCYGR7, MS4A5, RAB26, CENPS-CORT, SH3BP5, COPS4, OXA1L, DDHD2, CEACAM21, CXCR1, PKN1, CCDC182, CHID1, HECA, KCNMB3, SPSB1, ILF3, BAX,
DVL2, RNASEK, LACTB2, KAT5, THAP8, WDR62, GALNS, HNRNPH2, RRAGB, WASHC2A, WASHC2C, PIP4P1, MRPL43, VPS11, H2AB2, TUG1, MORC2, PCNX4, TNRC6A, CSTB, SLC25A13, RRAGC, NDUFAF1, SPDYE16, LMTK2,
SCYGR3, GDNF, SLC39A13-AS1, EPS8L2, NMRK2, PLEKHG4, KRTAP9-3, OR2H1, SNRNP35, CYGB, TTC24, DHDDS, CADPS, CD22, GNPDA1, SPATA45, GPAA1, EIF5AL1, LRTM1, LIMK1, NAGLU, SDE2, ATP7A, PGK1, GPNMB,
GGA2, MMACHC, SPMIP10, ZG16, DCDC2, KDM6A, COL26A1, CLCF1, TSPAN16, CC2D1B, UBTFL1, HTATIP2, C1QTNF9B, MICOS10, ACOD1, OR10G3, SPNS1, SGCA, CEP15, FZR1, AZU1, N4BP1, AKR1B10, IL4, RBSN,
AHCYL1, SFTPA2, RND3, HIF1AN, TRIM50, FKBP6, MAP4K2, SRGAP2, NPB, TLR4, SMIM47, KRTAP2-3, KRTAP2-2, ZNF835, SPTBN1, KYAT1, PLA2G3, GABPB2, CDC42SE1, TMEM39B, DUSP13B, DDO, MOG, IGF2R, MTHFR,
PICALM, SYT12, CUTA, UBE2Q1, WWP2, GMNN, MED28, ARFGEF2, FNIP1, AMDHD2, SNRPA, LYG2, AGTRAP, TSNARE1, PSG8, NEURL2, ATP6V1G1, MRPL37, DHX35, PIP4K2C, GLYR1, HNRNPA3, GPRC6A, EIF4G1, VXN,
TANK, BPIFB6, ZNF789, ZNF814, OLAH, KCNU1, ALDH3B2, CIART, NAGPA, EGFL7, CTSD, DIP2B, GTF2A1, COLEC11, BEX3, ZNF738, MRRF, CIPC, DOK3, DNPH1, PSG3, PSG11, GIMAP5, LAMTOR5, MRPL49,
FAU, GLMP, RNF7, BOK, VAC14, GDPD3, SHMT1, RMND1, DCPH1, PSME3, LZTS1, KLRG1, TMEM42, UBA52, DNAJC13, WDR55, SCLY, SYNE4, CETN1, DYM, ZAR1L, SLC23A1, IL3RA, TMEM156, TEDC2,
KRTAP12-4, RBM18, TPSB2, CSP2, BZW2, ADCK1, GRM1, TERB1, PLD6, DOC2A, MCCC2, CD300LF, LONP1, FANCG, HELT, RPAP1, CELA3A, NR5A2, LRFN4, IL34, HABP2, SIRT2, MBTD1, FFAR2, UMOD,
POLR2J3, CFH, ZNF75A, NANOS1, IL32, KCNK18, LDHD, CPNE2, CRHBP, SMIM30, LNX1, NPIPB11, NPIPB12, PNMA6A, GMPPB, TFR2, TRIM49D2, NFRKB, DCAF4L2, SMCR8, COQ6, PWWP3A, VBP1, BATF2, CCNYL1,
UFC1, PNMA5, SELENOP, HBG2, ACSM2A, NKIRAS1, GNG14, MAP1LC3C, LY6E, CARNS1, MTHFD2L, GPD1, TJP3, LTBP4, CSF2RB, CYP4B1, FAM90A1, DNAJC15, HUS1, RNASE7, CAPN8, RPEL1, GDAP1, ATP6AP1, CEACAM20,
SULT1A4, PRDX3, GMEB1, GOLGA6L2, CEL, FXYD1, AMN1, UBA5, ARRDC5, RAD23A, SPDYE6, IKBKG, NACA, RHOD, SH2D1B, PDE4C, MYH7B, NELFCD, SEC14L3, KLC3, RNF10, PIK3R3, PDK3, ISG15, TUBA4B,
GNL1, SOAT2, YBX1, RPH3A, LORICRIN, HINFP, GPR37L1, SCGB1D4, PRAMEF26, MGAM2, ZNF534, SLC24A5, GAGE12C, GAGE1, GAGE13, GAGE12H, GAGE12J, GAGE12D, GAGE12E, GAGE12F, GAGE12G, GAGE2E, GAGE2A, TMEM92, PLVAP,
PRPF18, BFSP2, FAM161B, TNFRSF6B, GPC2, DDX39A, CENPE, FCRLB, RBMY1D, DDX18, MSL3B, PEX3, KRTAP5-11, NR1I3, HSFX1, NLRP7, SULT1A3, REXO2, SLC9C2, RAB3A, NLRP12, DHX36, MCTS2, FOLR2, FAM114A2,
MFAP3, NBPF6, SDR9C7, FAHD2B, OCM2, DZIP1, CCL17, PLOD3, KRTAP13-2, ADNP2, PHYHIP, TM4SF19, PPP1R12B, RYR1, DCTN5, PALB2, HDAC11, PPP1R27, GOLGA6C, TSPAN32, ACP5, PEX11A, WDR93, HSF2, TMT1B,
PCBP4, GLI3, SON, ATP2A2, FHIT, ZNF438, DOCK1, MTFR2, BMERB1, IL9R, PVALEF, MAPRE2, NIP7, FRMD4A, LDAH, SRARP, OR4F6, ARMC1, ZNF761, LPP, PINX1, LY9, SH2D3C, RERE, FAM50B,
ATP5IF1, TOR3A, DRAXIN, TAF4B, SLK, YIPF2, TIMM29, CMIP, ZNF260, PPP2R3B, SSU72L3, ZNF213, XPOT, ZNF69, LTBP1, KRTAP11-1, SSU72L5, TMPRSS4, SLC2A9, SAXO4, ZNG1A, NOP53, DRAM1, AAAS, SIRPB1,
OR2M5, RFC4, CTDP1, RNASEH2A, TRIM74, ABCC2, FAM43A, HOMER2, GOLPH3, TMEM8B, CSRP1, ACACB, HIF1A, HTRA3, DMBT1, CRIPTO3, ZNF155, CCM2, MAVS, MCHR2, GPN3, SLC51B, AK8, TAC4, PKIB,
SERINC1, CERS1, FRMD8, INSL5, SUB1, SPATA31H1, OR2M4, COPS5, NPAP1, ACOX3, USP17L2, LRRC9, RBM48, GALNT15, MED30, PARD3B, DEFB119, NHLRC1, LEMD3, RALB, THSD4, PNMA3, SDF2, APOC4, SLC27A2,
ANKRA2, CLCN6, GIGYF1, HPS5, MCOLN1, PLD3, TSR3, GNPTG, ZFYVE26, SGO1, CCND3, AP5Z1, UBE2B, CDKL3, LAMTOR1, TOMT, ATP6V0D1, GNS, TBC1D30, ATP6V1H, HEXA, ATG3, SIRT1, NAT8, PLBD2,
CNDP1, TMEM116, HSPBAP1, OSGEP, VPS33A, RRAGD, ACD, CUL5, NSMCE2, WASHC5, COX7B2, MORC3, OLFM2, TAF6L, ZNF207, FOXRED2, SPINK9, TNS3, COA7, SLC61A1, CD70, FAM174C, ZMYND12, MPZ, AGO3,
MTMR9, CHMP4B, JCAD, RNF8, GPR15LG, RGS1, DAG1, PNPLA8, UGT1A1, ADGRE5, HABP4, MRAS, MTM1, OPN1MW3, OSBPL1A, LRRC58, BLOC1S3, DUSP12, ZNF575, TMEM171, TCN2, USP48, SLFN14, GNB2, ARMCX5-GPRASP2,
MCM7, TKTL2, VPS35, ORC6, CREBRF, CCDC154, ZNF429, PEPD, MAFG, CDK7, GABARAPL1, CXCR6, HELQ, MRPS18C, F7, TMEM108, LPIN2, NSUN7, BEX2, GRPEL2, CLPSL2, HNRNPCL4, ETFBKMT, UBE2D4, URGCP,
SUMF1, UVRAG, HOXB4, ATIC, RNF227, LRRC37A3, LHFPL7, PWP1, IP6K1, KAT7, TBC1D17, REEP4, NUDT10, ISLR2, RLF, GALC, DNASE1L3, H2AB1, KRTAP4-9, LOC100996750, APOC2, WSB1, ABCA9, RTF1, ATP5F1D,
MSANTD1, SCARA3, AVEN, SLC4A8, ZAN, FBXO10, LY96, ZNF324, GHDC, PPM1H, DAPK2, ZNF707, CARD16, MYOZ2, CLRN2, ZMYM1, MFF, ATP5ME, CXCL11, MAX, CYTH4, NPIPB3, NPIPB4, PLPP2, SLC25A33,
DAZAP2, EIF3B, SNX8, AGTR1, NYAP1, GAREM2, TTLL4, KIAA0586, TMEM191C, GATA4, TMEM269, RENBP, LGALSL, PNRC2, RCCD1, HOOK1, GFRAL, AFG1L, LRRC52, RPUSD4, SIRAL1, TBL1XR1, ARF6, ATP6V1E1, CAMLG,
TAS2R42, ITIH2, VPS16, IL17C, DUSP3, APOBR, SPZ1, FNIP2, MBLAC1, PRPF19, GEMIN5, MYL6B, GIT2, ECD, FAM32A, TRMO, YIPF7, PRSS58, UTP18, LRRC37A2, HSFX3, CCL3, ZFP57, OXSM, XAGE1A,
SPTLC3, SGF29, LRRC24, TCL1B, CTAGE8, PNPLA2, HNRNPUL1, HHAT, CARHSP1, BEND3, TRHR, PSG9, ZZZ3, MRPL33, ATP8A2, PNKD, GP1BA, HLA-DQA1, HLA-E, CPAMD8, DPRX, CTSF, NXF2B, ATAD1, CNEP1R1,
GALP, ODF2, POLR2H, ZCCHC8, CTSK, SLC12A8, SPG21, PLEKHG2, DDX49, PAPPA2, ADM, NSD1, PRICKLE3, MTDH, TIGD7, NUPR1, MASP2, MAP2K1, TIPIN, NINL, JUN, MT3, HERC6, SLC12A6, PPP1R1B,
DENND1A, MUC5AC, OR10H1, WDR5, SPTLC1, MOGAT1, FN3K, BTC, CD63, KHSRP, SH3TC1, APOH, SNX29, CCDC43, TACC2, WWOX, GHITM, OR1L8, TXLNA, CBFA2T2, TNFRSF1B, OR51E2, OR51C1, CSNK1E, KLHL7,
ASNS, AKAP12, SLC26A11, ZSCAN10, EGLN2, ISOC2, GPRC5C, UCHL1, COPRS, FEM1C, RBM19, PCNA, CDS2, HSH2D, APLP2, SH2D1A, IFITM2, NEUROD2, RNFT2, IRAG2, LIMS1, BDNF, NECAP2, STX3, SLC4A9,
UQCRC1, TMEM150B, NLRP4, ITIH1, DRG2, OR5C1, CLSTN3, DAZAP1, REG4, PP2D1, SSX5, NRBP1, NDUFB8, RAET1G, TLR2, ZNF420, OR10V1, RGL4, CCDC169, CCDC169-SOHLH2, TESK2, PPM1E, LOC124905743, CTNNA1, CNTNAP4,
PON1, CLEC4C, PLCG2, IPO9, ANKRD33, PRR5-ARHGAP8, SCRN2, OR8S1, BTN3A1, STC2, SLC12A5, FBXO38, SCRG1, HERPUD1, TTR, FAM47E-STBD1, DUSP21, MEI1, SLMAP, SCYGR8, SMIM9, HMGN1, SCAMP3, LHFPL2, TEC,
MYDGF, SCO2, TRAPPC5, NFILZ, MARCHF2, CDKN2C, PTEN, POLA1, REG3A, FHL5, SRPK2, TTC7A, ZNF24, TBC1D15, CD81, ZMAT3, BRWD1, KLHL9, RFESD, PSG5, SMIM19, RGS9BP, SCYGR4, ATXN3, KLF9,
FHIP2B, FBN2, MOSPD1, STAG3, IL18RAP, IDO1, PTRH2, TRIT1, PI4K2A, CSDE1, GZMM, SPATA31C2, KLF6, HNRNPM, PCDHA2, PQBP1, MMP26, PHTF2, SLC13A3, SCIMP, ZNF844, HYLS1, RSPH9, DDTL, LEFTY1,
ATP6V0E1, MDM4, FUT3, GK, DIDO1, HDGFL2, C5AR2, VPREB3, RAB11FIP5, SNRPD2, CDADC1, ZNF441, NDUFAB1, OLFML2A, PCDHA6, SAR1B, SEC24A, PFKL, PLAC8L1, MAF1, PCYT1B, GCH1, NKAIN1, PRTN3, LACRT,
CT45A8, CDPF1, CCDC69, THUMPD3, BPY2C, ATCAY, COL9A1, KIR2DL4, ESCO2, PKN2, SIRT5, OR5P3, HAGH, GREM2, IDH3B, SYS1, PARP3, KCNN1, ZBTB24, DDIT3, RGPD1, HS1BP3, RFT1, EVL, PMPCB,
ARL2, PHOSPHO2, KLHL23, CFAP210, IFI35, SLC7A3, SSX7, RPL3L, YAP1, CCDC22, ZNF723, ATF7IP2, TMEM236, HBE1, OR51B5, KCNJ6, NFKBIB, KRTAP19-1, RCBTB2, ZNF551, KDM4C, FAM153A, PRAMEF9, PRAMEF11, PRAMEF6,
PRAMEF4, OTULIN-DT, KCNF1, SPACA4, ANKRD44, XRCC3, ZFYVE21, TCF7L2, IGFLR1, MPP2, TUBB2A, SULT1C4, TRAF1, DDX43, IZUMO4, MOB3A, HACD3, FAM9B, PCDHA4, PLIN5, OR2A12, OR1I1, ABCC1, GCFC2, RPL7L1,
BRS3, BRSK1, SENP6, MS4A10, ACOT4, CXCL10, PI16, TAF6, LRRC30, SMIM38, TAF1A, BTBD2, SPIRE2, THBS2, H2BK1, RPS21, UBE2Z, SYNPR, LYVE1, MAPRE1, MAGEA1, CASS4, IYD, SSX1, PER1,
STT3A, TM4SF20, OR13C4, RAB10, ARHGEF18, ZNF548, CCDC77, KDM5A, ZNF341, EMID1, ASB11, PRSS53, TRIM2, COLEC10, MIPEP, WNT10A, SCHIP1, SPATA46, GPX2, EIF1B, SCNN1D, EZHIP, GOSR2, PNISR, SH2D6,
LRRC69, PLTP, FAM163B, HIP1R, ANXA8L1, GJB1, BTNL8, PRNP, LILRA4, ZNF418, TMEM80, HSD17B13, GTF3A, ANKRD42, SLC44A2, RPL36, FAM234A, SEC23A, LCN15, WDR70, NME4, FBF1, LILRB1, TMEM109, ADCK2,
RERG, DDX1, NOCT, SAA2, IFRD1, HS3ST1, HMGXB4, ZC3H4, CDKL2, QDPR, KLHL38, PSMC2, PAGE1, KIF15, TIMM44, PTDSS2, SNAP47, CGGBP1, LTF, HMGA2, IGFN1, KRT36, TBC1D19, CIITA, MRPS35,
CYP11B2, ART5, LIPT1, TSGA10, HPD, GNA11, H2BC4, ARHGAP30, CHI3L2, MARVELD1, PRM2, DLGAP5, TP53I13, SLC38A3, SLC26A8, USP29, KCNJ2, MCTS1, PTCRA, SYNPO2L, SPEM3, GIN1, WDR72, SULT6B1, MINDY4,
LALBA, TLR9, TEX13D, TNFRSF10D, ZER1, GOLGA6L7, LRRN4CL, RETN, GOLT1A, ZNF382, CGB5, RPP14, HTD2, URAD, HTN1, UQCR11, CHAMP1, UGT2B11, TSPAN3, GARIN1A, MIX23, ZNF829, ZNF568, AP5S1, EBLN1,
WNT8A, MAP3K4, PLA2G2F, RAB9B, VHLL, SCGB2A2, ZC3H7B, STK11IP, TM4SF5, CCDC144A, ADRA1B, OR9H1, CCDC197, L2HGDH, DMAC2L, AKR1C1, GTF2E2, FCMR, FITM1, FGFRL1, ZNF479, WTAP, ITGBL1, C1QC, CTBP2,
DGAT2, TTLL10, VMA22, PRSS56, RAB14, DDB1, N4BP3, ANGPTL4, PLEKHO2, STAT5A, DIS3L2, NFKBIZ, ITFG1, GALNTL6, CYB5B, CD5L, TRIM40, CA7, PPP1R26, ACTL8, UQCRHL, PACRGL, PGRMC2, ZKSCAN2, PARVG,
BIRC7, BANF2, IFNK, OPN3, GALNT12, UGT2B15, OR6C74, CALB1, MPHOSPH9, UGT2B7, SULT2A1, UPK1B, COX5A, IL38, SETD4, RBMY1E, MT1G, NKX1-2, MAP3K2, DUSP13A, SCYGR1, NENF, SDHB, CD79A, ZNF83,
THOC5, DOCK2, CD200, RNF186, SRP72, POP7, NTAN1, ALKBH7, LDB2, ADAT2, IL5, YTHDF1, SPDYE4, ERC2, MCPH1, MIURF, RFC3, HCN2, SLC46A1, PIWIL4, WDR35, FAM151A, MMP21, LARS2, OR8G5,
PRP4K, H1-8, PRXL2A, LETM2, FOXN1, ALPP, ANXA7, CSNK1G2, TRMT112, PRDX5, SHCBP1, TRIM13, FCHO2, MRPS17, CD160, SBK1, YEATS4, SMARCD1, SMOX, GLRX, SLC38A1, KRTAP5-7, ARF4, PRR19, PSMB7,
DEFB104A, SULT1A2, ZNF114, MLXIPL, SNAPC2, FUT5, IPO7, FAM9A, BBS5, KIN, ITGA4, ANKRD42-DT, PNLIPRP2, LRCH3, HIGD1C, ATP2C1, TGFB3, FAM3B, MAPK14, CR2, TAF11L2, DENND10, CORO1A, SLC44A5, KDSR-DT,
CCDC28B, MAPK8IP1, KIAA0232, ATG101, BTF3L4, GLDN, AWAT2, GSTO2, TM9SF2, DDX47, SLC25A3, PCSK2, ARMS2, MACROD2, ETV3L, HEATR9, UHRF1, FERMT3, SPATA12, OR2A2, TMEM165, HDAC6, TMEM278, TOX4, SCYGR6,
NFAT5, AQP10, BATF, CCR1, SBDS, MYD88, AZIN1, IPCEF1, GSDMB, USP50, GADD45GIP1, RPP38, PRSS55, PATL1, KIF25, METTL8, HAAO, SSU72L6, ZNF185, MAPKAPK3, CPA4, COL6A2, HGS, TMEM123, KLK10,
CLEC3A, NANOS2, SLC22A7, TMEM51, PRDM9, LINC02893, FCGR3B, OR2J2, ITGB7, RNASE1, KIF1C-AS1, MID1IP1, AEN, RXRA, RPS27A, NCR3, IZUMO2, RNF207, SH3GLB1, H2BW2, PKD1L2, PHF8, ZNF628, TYW1, HOXC10,
ITIH6, GPSM1, ST3GAL4, SKIDA1, KCNK16, FAM216A, AOPEP, KRTAP22-1, BRIX1, TUBGCP3, TINAGL1, SCART1, RAMAC, IAPP, OVCH1, LENG1, PDPK1, GPHN, GRK3, AMZ1, S100A14, PPARD, FAM184B, B3GALT1, RPF1,
GOLGA6L6, GOLGA6L1, GOLGA6L24, GOLGA6L26, LAMB1, PAGE2, LNCOG, SPDYE14, S100PBP, AKNA, SPMIP6, REELD1, MFGE8, CIBAR1, PTPN23, PIDD1, CIMIP4, DDN, CARD18, GOLGA8B, PLEKHB2, DIO2, LRRC8A, WDR77, BFAR,
PARN, POTEF, TBX5, OR10Z1, LUC7L3, SIGLEC7, TAF10, LPO, GSDMC, LSM10, SNRPE, NHERF4, PERM1, DNAJB7, MEA1, FXYD2, RIOX1, ZNF581, ZNF580, TELO2, SNX10, DPEP1, CTHRC1, SLN, GCSH,
FXYD6-FXYD2, TSC22D2, SLC7A11, RBMY1F, MAGEB17, ZNF891, ZNF10, AREG, SPHK2, RPL18, CRYGA, CLSTN1, FUNDC2, SNX5, DND1, RAB3GAP1, TRNAU1AP, VCX3B, SFXN1, FAM209B, OARD1, PDHA2, AGA, SPATA16, DSC3,
NODAL, IL23R, CYP2B6, RCAN1, RUBCNL, ALPK3, SLC9A7, TBC1D28, ADRB3, ACADSB, IKZF5, GAPT, RRAD, CLTB, OR2T5, MTFR1, ACKR5, OR4F15, GEMIN8, ZBTB35, PLEKHM2, PLEKHO1, DUOX1, SLCO1C1, ZNF222,
SYNM, CDK5RAP2, HAGHL, SGTA, ZNF165, AMOTL1, P2RX4, VWA8, TGFBR1, SSBP1, FICD, POLG2, OR2A42, HSPB8, SLC66A2, SIGLEC11, METTL15, GALT, AS3MT, FARP1, MTUS1, EHHADH, HTR4, SIGLEC16, TRIM60,
PADI4, UBP1, PXDNL, CYP7A1, MLYCD, PYGO2, USP17L3, USP17L8, DBNDD2, EID3, AHSG, LILRA6, PKMYT1, CXCL17, SUCO, H3C7, RGS5, SPRR3, ANKHD1-EIF4EBP3, ANKHD1, KIF12, CLEC12A, UBA1, DPH2, WFIKKN2,
PPIL2, NUP98, PGAP2, CRKL, AGRN, PLK5, PIERCE1, RRP1B, COL1A2, ZSWIM1, IRF3, SNTB2, SLC22A8, TXN2, ATP8B4, ZNF197, KTI12, GHRL, GSTCD, AGAP4, LMBR1L, ANKRD36, WFDC3, DNTTIP1, SUPT6H,
METTL13, AMBRA1, GABRR1, GNPDA2, ICE2, NDUFA6, ADAD1, SPATS1, TINCR, PEX5L, MFAP5, PHF19, GPAT2, AP5M1, RPTOR, UBE2NL, H3C13, APCDD1L, IQGAP1, POT1, EFR3A, SEC24D, MLF1, ZNF511, CLEC4F,
FBXO42, SZRD1, COQ5, A1BG, MPG, GAA, ITGA7, BLOC1S1, SBNO1, PHF20L1, UBAP2, MARCHF8, TAF8, TDG, UQCC6, CHCT1, MAPK3, NUP188, SLC35B2, DOLK, ARHGAP12, DNAJC16, RIMOC1, COMMD9, TEX12
